# CAACAAA

Organism: Mus musculus
Source: miEAA, miRBase Seed family mature

microRNAs (1):
mmu-miR-3065-5p
